# Wolf-Hirschhorn syndrome ORPHA:280

Organism: Homo sapiens
Source: Enrichr library Orphanet Augmented 2021
Set type: genes associated with a disease
Resource: http://www.orphadata.org/

Genes (106):
ABCB8, ACAP3, AJM1, AP3D1, ARFGAP1, ATAD3A, ATP13A1, BOP1, BRAT1, BRF1, BTBD2, CAPN15, CCAR2, CEP131, CHTF18, CLUH, CPLX1, CPSF1, CTBP1, DDX54, DHX30, DUS1L, DVL1, E4F1, EDC4,
EEF2, EHMT2, FAAP100, FBXL19, FOXK2, FZR1, GAK, GIT1, GPS1, HGS, ILF3, INPP5E, INTS1, INTS11, IRF2BP1, KIFC2, KLC2, KLHL17, LETM1, LONP1, LRRC14, LRRC45, MBD3, MLLT1, MLST8,
MYBBP1A, NCLN, NELFA, NELFB, NEURL4, NOC2L, NSD2, PCNX3, PHRF1, PIGG, PIGQ, POLRMT, PPP1R16A, PPP1R37, PRKCSH, PRRC2B, PTGES2, PTOV1, RAB40C, RABL6, RANGAP1, REXO1, RHOT2, RNF40, SBF1,
SCAF1, SCAP, SCRIB, SGTA, SLC25A22, SMPD4, SNAPC4, SNRNP70, SPPL2B, SRRT, STK25, SUPT5H, SYMPK, TAF1C, TAOK2, TBL3, TELO2, THOP1, TMEM201, TMEM259, TPRN, TTLL12, U2AF2, UPF1, VARS1,
VARS2, WDR24, WDR6, WIZ, ZNF282, ZNF598
